Postoperative Adhesion
Homo sapiens, Harmonizome dataset DisGeNET Gene-Phenotype Associations

Link: https://www.disgenet.org/browser/0/1/0/C0001510
Set type: phenotype
Association: gene-phenotype associations curated from genetic association studies
Measurement: genetic association by data aggregation from genome-wide association and other genetic association studies

Genes (7):
- MT-CO2 (mitochondrially encoded cytochrome c oxidase II)
- IL6R (interleukin 6 receptor)
- PTGS2 (prostaglandin-endoperoxide synthase 2)
- IFNG (interferon gamma)
- SERPINE1 (serpin family E member 1)
- CCS (copper chaperone for superoxide dismutase)
- PLG (plasminogen)
